prostatitis
Caenorhabditis elegans, Alliance of Genome Resources disease annotations

Infiltration of inflammatory cells into the parenchyma of PROSTATE. The subtypes are classified by their varied laboratory analysis, clinical presentation and response to treatment.

Identifier: DOID:14654
Synonyms: acute bacterial prostatitis; Asymptomatic Inflammatory Prostatitis; Chronic Bacterial Prostatitis; chronic prostatitis with chronic pelvic pain syndrome
Parent terms: is a prostate disease
Evidence codes: IEA electronic annotation

Associated genes (2):
- cyp-29A4 (Cytochrome P450): implicated via orthology, IEA based on CYP19A1 (Hsa)
- sma-4 (Dwarfin sma-4;MH2 domain-containing protein): marker via orthology, IEA based on Smad4 (Rno)
